Organism: Homo sapiens
Source: miEAA, miRWalk Organs mature

microRNAs (29):
hsa-let-7d-5p, hsa-let-7f-5p, hsa-let-7g-5p, hsa-let-7i-5p, hsa-miR-101-3p, hsa-miR-107, hsa-miR-122-5p, hsa-miR-125b-5p, hsa-miR-146a-5p, hsa-miR-148a-3p, hsa-miR-150-5p, hsa-miR-155-5p, hsa-miR-15a-5p, hsa-miR-15b-5p, hsa-miR-16-5p, hsa-miR-181c-5p, hsa-miR-198, hsa-miR-19b-3p, hsa-miR-20a-5p, hsa-miR-214-3p, hsa-miR-221-3p, hsa-miR-26a-5p, hsa-miR-29a-3p, hsa-miR-29b-3p, hsa-miR-29c-3p,
hsa-miR-34a-5p, hsa-miR-520h, hsa-miR-92a-3p, hsa-miR-98-5p

microRNA set: Lymphocytes
